Transcription factor: VIP1 (AT1G43700)
Species: Arabidopsis thaliana
Database: AGRIS AtRegNet

DAP-seq targets, PMID 27203113 (1443):
3BETAHSD/D2, AAE13, AAE18, ABCB27, ABCB6, ABCB7, ABCC12, ABCC2, ABCC8, ABCG21, ABCG25, ABCG31, ABCG33, ABCG37, ABCG40, ABCI13, ABCI18, ACA7, ACC1, ACLB-2, ACR3, ACT11, ADS1, ADSS, AGAL2,
AGL104, AGL19, AGL23, AGL26, AGL28, AGL41, AGL86, AGL92, AGP1, AGP10, AGP12, AGP15, AGP16, AGP2, AGP21, AGP24, AHL18, AKR4C10, ALATS, ALDH22A1, ALMT12, ALS3, AN, ANAC087, ANK6,
ANN6, APC1, APG10, ARF16, ARF3, ARFB1C, ARG1, ARI10, ARO2, ASF1B, ASG1, ASY1, AT1G01453, AT1G01540, AT1G02816, AT1G03020, AT1G03540, AT1G03820, AT1G03830, AT1G03910, AT1G04445, AT1G04501, AT1G04650, AT1G04790, AT1G05520,
AT1G05710, AT1G05950, AT1G06500, AT1G06750, AT1G06840, AT1G06980, AT1G07280, AT1G07310, AT1G07650, AT1G07870, AT1G08270, AT1G08440, AT1G09730, AT1G09890, AT1G10020, AT1G10140, AT1G10280, AT1G10990, AT1G11185, AT1G11200, AT1G11362, AT1G11380, AT1G11550, AT1G12211, AT1G12390,
AT1G12600, AT1G12800, AT1G13160, AT1G13635, AT1G13680, AT1G13970, AT1G14390, AT1G14570, AT1G14770, AT1G15130, AT1G15670, AT1G16489, AT1G16820, AT1G17345, AT1G17430, AT1G17630, AT1G18170, AT1G18265, AT1G18470, AT1G18610, AT1G19290, AT1G19490, AT1G19560, AT1G19840, AT1G19880,
AT1G20400, AT1G20490, AT1G20500, AT1G20750, AT1G20770, AT1G20970, AT1G21065, AT1G21140, AT1G21340, AT1G21490, AT1G21560, AT1G21610, AT1G21630, AT1G21730, AT1G22040, AT1G22060, AT1G22065, AT1G22290, AT1G22570, AT1G22690, AT1G22882, AT1G23410, AT1G25275, AT1G25500, AT1G26200,
AT1G26270, AT1G26330, AT1G26420, AT1G26790, AT1G26921, AT1G27090, AT1G27420, AT1G27850, AT1G28630, AT1G28770, AT1G29320, AT1G29470, AT1G30016, AT1G30350, AT1G30390, AT1G30440, AT1G30630, AT1G30690, AT1G30795, AT1G31110, AT1G31270, AT1G31370, AT1G31772, AT1G31790, AT1G32290,
AT1G32820, AT1G32890, AT1G33100, AT1G33750, AT1G33950, AT1G34020, AT1G34320, AT1G34420, AT1G36185, AT1G36936, AT1G38149, AT1G41750, AT1G42470, AT1G42710, AT1G42980, AT1G43770, AT1G43930, AT1G44608, AT1G47320, AT1G47660, AT1G48060, AT1G48745, AT1G49500, AT1G50100, AT1G50450,
AT1G50590, AT1G50670, AT1G50750, AT1G50980, AT1G51890, AT1G52540, AT1G52565, AT1G53220, AT1G53630, AT1G54070, AT1G54095, AT1G54215, AT1G54500, AT1G54775, AT1G55140, AT1G55430, AT1G55750, AT1G56030, AT1G56140, AT1G56630, AT1G58248, AT1G59453, AT1G60130, AT1G61430, AT1G61690,
AT1G61750, AT1G61850, AT1G61900, AT1G62045, AT1G62480, AT1G63850, AT1G64140, AT1G64142, AT1G65010, AT1G65180, AT1G65920, AT1G66260, AT1G66475, AT1G66880, AT1G67160, AT1G67390, AT1G67760, AT1G68440, AT1G68470, AT1G68552, AT1G68580, AT1G68862, AT1G68905, AT1G69430, AT1G69910,
AT1G70030, AT1G70220, AT1G70650, AT1G71020, AT1G71360, AT1G72140, AT1G72340, AT1G72510, AT1G72700, AT1G72780, AT1G73110, AT1G73655, AT1G73920, AT1G73950, AT1G74790, AT1G75388, AT1G75420, AT1G75710, AT1G75760, AT1G76185, AT1G76405, AT1G76620, AT1G76880, AT1G77200, AT1G77525,
AT1G77620, AT1G77855, AT1G78400, AT1G78520, AT1G79100, AT1G79245, AT1G79529, AT1G80000, AT1G80120, AT1G80570, AT1G81001, AT2G01010, AT2G01023, AT2G01275, AT2G01440, AT2G01580, AT2G01667, AT2G01690, AT2G01820, AT2G02620, AT2G02690, AT2G02730, AT2G02780, AT2G02880, AT2G03360,
AT2G03610, AT2G04210, AT2G04500, AT2G04540, AT2G04930, AT2G05171, AT2G05350, AT2G07699, AT2G07806, AT2G08986, AT2G11150, AT2G11240, AT2G11530, AT2G12500, AT2G12650, AT2G13440, AT2G13770, AT2G13840, AT2G14335, AT2G14770, AT2G15280, AT2G15750, AT2G16290, AT2G16668, AT2G16840,
AT2G17010, AT2G17500, AT2G19290, AT2G19385, AT2G19390, AT2G19790, AT2G20142, AT2G20380, AT2G20724, AT2G22420, AT2G23390, AT2G23690, AT2G23720, AT2G23870, AT2G24360, AT2G24645, AT2G24990, AT2G25070, AT2G25270, AT2G25350, AT2G25720, AT2G25730, AT2G25740, AT2G26270, AT2G26730,
AT2G27130, AT2G27670, AT2G27900, AT2G28330, AT2G28460, AT2G28540, AT2G29210, AT2G30105, AT2G30220, AT2G30460, AT2G31010, AT2G31240, AT2G31460, AT2G31730, AT2G31800, AT2G32070, AT2G32150, AT2G32415, AT2G32550, AT2G33205, AT2G34000, AT2G34100, AT2G34990, AT2G35070, AT2G35470,
AT2G35730, AT2G36325, AT2G36360, AT2G36724, AT2G36810, AT2G36854, AT2G37540, AT2G38920, AT2G39240, AT2G39950, AT2G40745, AT2G40765, AT2G41060, AT2G41170, AT2G41760, AT2G41830, AT2G41950, AT2G41970, AT2G43120, AT2G43150, AT2G44500, AT2G44530, AT2G44730, AT2G44798, AT2G44920,
AT2G44925, AT2G45010, AT2G45540, AT2G46040, AT2G46150, AT2G46490, AT2G46640, AT2G47780, AT2G47880, AT2G47970, AT2G48030, AT2G48160, AT3G01790, AT3G02590, AT3G02640, AT3G02880, AT3G03550, AT3G03610, AT3G03828, AT3G03847, AT3G04150, AT3G04732, AT3G05050, AT3G05340, AT3G05905,
AT3G06433, AT3G06435, AT3G06770, AT3G06840, AT3G07070, AT3G07400, AT3G07760, AT3G08020, AT3G08680, AT3G09100, AT3G09620, AT3G09960, AT3G09970, AT3G10760, AT3G11120, AT3G11370, AT3G11590, AT3G11780, AT3G12030, AT3G12100, AT3G12340, AT3G12590, AT3G13070, AT3G13180, AT3G13224,
AT3G13310, AT3G13630, AT3G13650, AT3G14470, AT3G14520, AT3G14530, AT3G14870, AT3G14960, AT3G15359, AT3G16840, AT3G16850, AT3G16851, AT3G17100, AT3G17270, AT3G17670, AT3G18950, AT3G19184, AT3G19595, AT3G20541, AT3G20800, AT3G21481, AT3G21530, AT3G21620, AT3G21945, AT3G22020,
AT3G22060, AT3G22690, AT3G22980, AT3G23940, AT3G24790, AT3G25470, AT3G26240, AT3G26340, AT3G26530, AT3G26880, AT3G27328, AT3G27390, AT3G27480, AT3G28670, AT3G29034, AT3G29110, AT3G29153, AT3G29725, AT3G29739, AT3G30390, AT3G30710, AT3G30859, AT3G31720, AT3G31940, AT3G32031,
AT3G32150, AT3G32387, AT3G33055, AT3G33058, AT3G33530, AT3G41979, AT3G42356, AT3G43220, AT3G43240, AT3G43654, AT3G43825, AT3G44610, AT3G45070, AT3G45775, AT3G45790, AT3G46150, AT3G46360, AT3G46470, AT3G47070, AT3G47210, AT3G47875, AT3G48570, AT3G49060, AT3G49220, AT3G49810,
AT3G49925, AT3G50370, AT3G50850, AT3G50940, AT3G51750, AT3G51890, AT3G51980, AT3G52500, AT3G52570, AT3G52990, AT3G53080, AT3G53400, AT3G53402, AT3G53840, AT3G54520, AT3G54740, AT3G55540, AT3G55700, AT3G55840, AT3G55860, AT3G56590, AT3G56810, AT3G57100, AT3G57800, AT3G57810,
AT3G58165, AT3G58570, AT3G58640, AT3G58795, AT3G59130, AT3G59630, AT3G60510, AT3G60670, AT3G60850, AT3G60965, AT3G61028, AT3G61715, AT3G61840, AT3G62310, AT3G62370, AT3G62422, AT3G62570, AT3G63003, AT3G63460, AT3G63540, AT4G00225, AT4G00500, AT4G00955, AT4G01090, AT4G01210,
AT4G01260, AT4G01350, AT4G01390, AT4G02140, AT4G02740, AT4G02920, AT4G03490, AT4G03726, AT4G03740, AT4G03827, AT4G03920, AT4G04925, AT4G04960, AT4G05510, AT4G05523, AT4G05590, AT4G06613, AT4G06700, AT4G06702, AT4G07458, AT4G08145, AT4G08360, AT4G08593, AT4G08949, AT4G09130,
AT4G10414, AT4G10820, AT4G11290, AT4G11560, AT4G12680, AT4G12940, AT4G13130, AT4G13261, AT4G13505, AT4G13580, AT4G13968, AT4G14200, AT4G14280, AT4G14615, AT4G14746, AT4G14980, AT4G15610, AT4G15620, AT4G15630, AT4G15710, AT4G16141, AT4G16563, AT4G16770, AT4G16810, AT4G16970,
AT4G16980, AT4G17100, AT4G17215, AT4G17900, AT4G18220, AT4G18680, AT4G19140, AT4G19610, AT4G19620, AT4G20250, AT4G22350, AT4G22490, AT4G22785, AT4G22860, AT4G23040, AT4G23440, AT4G23460, AT4G23720, AT4G24050, AT4G24100, AT4G24265, AT4G24290, AT4G24590, AT4G26020, AT4G26210,
AT4G26385, AT4G26488, AT4G27560, AT4G27585, AT4G27850, AT4G28070, AT4G28080, AT4G28088, AT4G28260, AT4G28450, AT4G28460, AT4G28570, AT4G28890, AT4G29400, AT4G29440, AT4G29780, AT4G30030, AT4G31000, AT4G31180, AT4G31351, AT4G31408, AT4G31430, AT4G31880, AT4G31930, AT4G32080,
AT4G32090, AT4G32640, AT4G32790, AT4G32800, AT4G32915, AT4G33390, AT4G33420, AT4G33620, AT4G33870, AT4G35070, AT4G35360, AT4G36590, AT4G37895, AT4G38401, AT4G38930, AT4G39040, AT4G39420, AT5G01010, AT5G01335, AT5G01660, AT5G01890, AT5G01950, AT5G02660, AT5G02710, AT5G02760,
AT5G03370, AT5G03380, AT5G03660, AT5G03900, AT5G04840, AT5G04960, AT5G05090, AT5G06125, AT5G06350, AT5G06520, AT5G07430, AT5G07640, AT5G07675, AT5G07980, AT5G10340, AT5G10460, AT5G10504, AT5G11350, AT5G11400, AT5G11500, AT5G12043, AT5G12340, AT5G12420, AT5G12880, AT5G13900,
AT5G13950, AT5G14940, AT5G15360, AT5G15620, AT5G16070, AT5G16700, AT5G17440, AT5G18220, AT5G18450, AT5G18500, AT5G19090, AT5G19120, AT5G19300, AT5G19670, AT5G19760, AT5G20840, AT5G21105, AT5G21222, AT5G21910, AT5G22100, AT5G22490, AT5G22550, AT5G22600, AT5G22690, AT5G22820,
AT5G22990, AT5G23250, AT5G23390, AT5G23430, AT5G23460, AT5G23870, AT5G24610, AT5G24740, AT5G24940, AT5G25240, AT5G25280, AT5G25500, AT5G26848, AT5G27330, AT5G27810, AT5G27870, AT5G27970, AT5G27980, AT5G28253, AT5G28470, AT5G28524, AT5G29550, AT5G29562, AT5G31770, AT5G31804,
AT5G31821, AT5G33806, AT5G34965, AT5G35069, AT5G35070, AT5G35730, AT5G35965, AT5G37010, AT5G37130, AT5G37230, AT5G37450, AT5G37475, AT5G37550, AT5G37960, AT5G38240, AT5G40340, AT5G40670, AT5G41130, AT5G41580, AT5G41710, AT5G41755, AT5G41800, AT5G42360, AT5G42620, AT5G42700,
AT5G43030, AT5G44060, AT5G44090, AT5G44255, AT5G44310, AT5G44582, AT5G44770, AT5G44850, AT5G45060, AT5G45320, AT5G45350, AT5G45428, AT5G45480, AT5G45500, AT5G46013, AT5G46040, AT5G46325, AT5G46890, AT5G47020, AT5G47180, AT5G47590, AT5G47635, AT5G47950, AT5G48650, AT5G48660,
AT5G49110, AT5G49120, AT5G49430, AT5G49900, AT5G50115, AT5G50140, AT5G50290, AT5G50315, AT5G51000, AT5G51560, AT5G51900, AT5G52280, AT5G52500, AT5G52882, AT5G53010, AT5G53090, AT5G53486, AT5G54050, AT5G55530, AT5G55600, AT5G55650, AT5G55770, AT5G56140, AT5G56460, AT5G56880,
AT5G57060, AT5G57130, AT5G57340, AT5G57345, AT5G57610, AT5G57710, AT5G58200, AT5G58400, AT5G58412, AT5G58530, AT5G58620, AT5G58660, AT5G58720, AT5G60280, AT5G60680, AT5G60990, AT5G61228, AT5G61530, AT5G61660, AT5G61910, AT5G61940, AT5G61997, AT5G62420, AT5G63270, AT5G64120,
AT5G64230, AT5G64550, AT5G64552, AT5G64650, AT5G64735, AT5G64910, AT5G65740, AT5G65900, AT5G65950, AT5G66052, AT5G66240, AT5G66440, AT5G66800, AT5G67120, ATBCAT-5, AtCDC48B, ATCOAE, ATCS, ATCTH, ATERDJ2B, ATERDJ3A, ATG13, ATG18B, ATGA2OX1, ATGRIP,
ATM, ATM2, ATMPK13, ATN, ATR2, AtS40-3, ATSUV3, ATTPPA, ATU2AF35A, ATX2, B ALPHA, BAG2, BAG3, BCA4, BCCP2, BEE1, BGAL8, BGAL9, BME3, BOP2, BRG3, BSK3, BSK8, BSL1, BT4,
BTS, BXL2, BZIP34, bZIP44, BZIP53, BZIP61, c-NAD-MDH2, C2, CALS1, CAM8, Cand1, CAND1, CARAB-AK-LYS, CASP, CAT2, CAT3, CB5-E, CCS52A2, CDF1, CDF2, CEV1, CHIA, CHR5, cICDH, CIPK1,
CIPK23, CKA2, CKL2, CLC-A, CLH2, CNGC13, COBL11, COBL6, COBL8, COL3, COR413-PM1, CPK1, CPK26, CPK32, CPL1, CPN20, CPSF73-I, CRCK2, CRF1, CRF10, CRF2, CRK10, CSD1, CSLC04, CSLC6,
CSLE1, CXE18, CYCB2;4, CYCJ18, CYCP1;1, CYCP3;2, CYCP4;1, CYP705A19, CYP710A4, CYP714A1, CYP71B27, CYP76C6, CYP78A7, CYP84A4, CYP86A7, CYP86A8, D6PKL1, DAL1, DCL4, DEK1, DEX1, DFL1, DGD1, DGK6, DIM1A,
DJ1B, DND1, DOF1, DR4, DREB26, DUO1, DUO3, DWF5, DXPS1, E1 ALPHA, EBS5, ECA3, ECT3, EDA10, EDL1, EFS, ELP, emb1067, EMB1135, EMB2016, EMB25, EMB2754, EMB2763, EMB2765, EMB975,
EME1B, EMF2, EMS1, ENODL9, EOL2, ERA1, ERF-1, ERO2, ERS2, ESE1, ESP, ESR1, EX1, EXGT-A3, EXL2, EXL3, EXL7, EXLA1, EXO70A1, EXO70D1, EXO70E2, EXPA12, F8H, FAF2, FAO3,
FAP2, FAR4, FAR5, FEI1, FER2, FLA9, FMA, FNR1, FRS11, FRS8, FTM1, ftsh3, ftsh9, FTSZ2-1, GA2OX6, GAD5, GAE6, GAPCP-2, GASA1, GASA6, GATA2, GATA4, GATL10, GATL4, GBF1,
GBF2, GCN2, GCS1, GCT, GDU1, GH9C3, GIF2, GLK2, GLT1, GN, GPS1, GPX2, GPX5, GR-RBP6, GR1, GRF8, GRP23, GRV2, GSTF7, GTE7, GTL1, GXMT1, HAF01, HAF2, HAT3.1,
HB-1, HB25, HB31, HBT, HCA2, HCAR, HDA05, HDG1, HGL1, HIT1, HKL1, HLS1, HOS1, HR4, Hrd1B, HSFB2A, HSP17.6II, HSP18.2, HUB1, HUB2, IBM1, ICK1, IMPA-2, INT3, IPT1,
iqd33, ISA1, JMJ14, KCS19, KCS20, KCS9, KLCR2, LAC17, LAC8, LACS9, LAS1, LAX2, LBD15, LCBK2, LCR33, LDA, LFY, LGT8, LGT9, LHY, LINC4, LLG1, LNG2, LOG7, LOG9,
LON3, LOX1, LOX4, LPAT2, LRX3, LSU2, LTPG2, LURE1.2, LYK4, MAF5, MAP18, MBR1, MC3, MCA1, MEE22, MEE25, MEE26, MEE31, MEE44, MEE69, MEKK1, MGP2, MHK, MIR159b, MIR166a,
MIR166b, MIR396b, MIR822, MIR847, MIR867, MKK6, ML4, MLO8, MLO9, MLP329, MMT, MOB1-like, MOM, MRE11, MRN1, MSH4, MUG7, MUR1, MVD1, MYB10, MYB121, MYB31, MYB3R-5, MYB43, MYB66,
MYB70, MYB73, MYB77, MYBR1, NAC047, NAC074, NAC105, NAC3, NADK2, NAK, NANA, NAT7, NCRK, NDA1, NDL1, NEK2, NET3A, NF-YA10, NF-YB2, NF-YC9, NFU1, NHX6, NIA1, NIP3;1, NLM1,
nMAT1, nPAP, NRT1.5, NRT2.2, NRT2.3, NRT2.7, NTMC2T2.1, NUDT11, NUDX13, OCT4, OPT1, OPT3, OPT6, ORP2B, OSB3, OTP80, PA2, PAA2, PANK1, PAO2, PAPS1, PARP2, PAT2, PBA1, PC-MYB1,
PDE331, PDV1, PEPKR2, PERK1, PERK13, PEX14, PEX5, PGSIP1, PHO2, Phox4, PHV, PHYE, PHYLLO, PI4K GAMMA 1, PIP2B, PIRL4, PKDM7D, PKS2, PLA2A, PLDDELTA, PLL4, PLP1, PLP4, PMDH1, PME61,
PMSR2, PNG1, PP2-A11, PP2C74, PPOX, PREP1, PRHA, PRT6, PSAF, PSBO1, PSBP-1, PSBP-2, PSK3, PSK4, PUB9, PUM3, PUR2, RAB6A, RAB7B, RAB8C, RABA1f, RABB1a, RABB1C, RABG1, RABG3E,
RABH1d, RACK1C_AT, RAD9, RALFL22, RAN1, RARE1, RBL6, RBOH F, RBP-DR1, RCD1, RCY1, RDUF2, REF4, REF6, REP, REV1, RFC3, RH8, RHD2, RHS17, RIC10, RIP2, RPP13, RPS4, RR23,
RR5, RRTF1, RSL1, RSL4, RTFL20, RTFL8, RUG1, RWA2, SADHU3-2, SAMC1, SARD1, SAT32, scpl30, SD2-5, SDIR1, SEC15A, SEC6, SEH, SEN1, SGR2, SHA1, SHH1, SHW1, SK2, SK41,
SKB1, sks14, SKS2, SLK3, SLP3, SMB, SMG7, SOFL1, SPL12, SPL8, SPP, SPP2, SPPL1, SRF1, SRS7, STP1, STY17, SUT2, SUVR1, SVR7, SWEET10, SWN, SYP71, TAF4B, TAG1,
TBL16, TBL37, TBL39, TBL8, TCP-1, TCP11, TCP16, TCP2, TCX2, TED4, THO2, TIL1, TIL2, TIP1, TKL, TMK1, TOM2A, TPD1, TPL, TPPI, TPR2, TPR3, TPS7, TSO1, TT7,
TTL, TTL2, TTL3, TTL4, TUB5, TUB7, UBA1, UBC20, UBC22, UBC28, UBP13, UBP4, UGD2, UGE1, UGP3, UGT73C7, UGT75B1, UMAMIT19, UVR8, VHA-A2, VHA-A3, VIIIB, WES1, WNK3, WOX12,
WOX13, WRI1, WRKY11, WRKY35, WRKY57, WRKY70, XEG113, XRN4, XTH10, XTH15, XTH24, XTH9, XXT4, XYL4, XYP2, YUC5, ZFP8, ZPR1
